Organism: Mus musculus
Source: TFLink, small-scale evidence

Targets (6):
- Fgf17 (fibroblast growth factor 17): inferred by curator [TRRUST]; PMID 20713518, 29087512
- Fgf3 (fibroblast growth factor 3): inferred by curator [TRRUST]; PMID 20713518, 29087512
- Fgf16 (fibroblast growth factor 16): inferred by curator [TRRUST]; PMID 20713518, 29087512
- Fgf20 (fibroblast growth factor 20): inferred by curator [TRRUST]; PMID 20713518, 29087512
- Scgb1a1 (secretoglobin, family 1A, member 1): inferred by curator [TRRUST]; PMID 11358962, 29087512
- Lhx3 (LIM homeobox protein 3): inferred by curator [TRRUST]; PMID 19797899, 29087512

Transcription factor: Foxp1 (forkhead box P1)
